# Epithelial cell, Salivary gland

Organism: Mus musculus
Source: singleCellBase
Tissue: Salivary gland

Markers, PMID 33305192 (2):
- Aqp5 (aquaporin 5)
- Bhlha15 (basic helix-loop-helix family, member a15)

Markers, PMID 33305192 (4):
- Krt5 (keratin 5)
- Krt14 (keratin 14)
- Cnn1 (calponin 1)
- Acta2 (actin alpha 2, smooth muscle, aorta)

Markers, PMID 33305192 (4):
Aqp5, Kit, Krt14, Sngc

Markers, PMID 33305192 (2):
- Ngf (nerve growth factor)
- Egf (epidermal growth factor)

Markers, PMID 33305192 (2):
- Cftr (CF transmembrane conductance regulator)
- Slc5a5 (solute carrier family 5 (sodium iodide symporter), member 5)

Markers, PMID 33305192 (3):
Krt14 Krt5 Trp63

Markers, PMID 33305192 (3):
Slc12a2, Kcnma1, Ascl3

Subtypes: Acinar; Myoepithelial; Intercalated duct; Granular convoluted tubules; Striated ducts; Basal duct cells; Duct cell, Ascl3+
Papers: Generation of a Single-Cell RNAseq Atlas of Murine Salivary Gland Development
